Synthesis of bile acids and bile salts via 27-hydroxycholesterol
Homo sapiens, miEAA, miRPathDB Reactome mature

microRNAs (1):
hsa-miR-647
